spermatogenic failure 34
Homo sapiens, GenCC gene-disease validity submissions

Identifier: MONDO:0029148

Genes (1):
- FSIP2 (fibrous sheath interacting protein 2): strong (autosomal recessive, Labcorp Genetics (formerly Invitae)) PMID:30137358 PMID:30745215
